Gene set: phosphate ion transport
Species: Homo sapiens
Database: Harmonizome dataset GO Biological Process Annotations 2025
Description: The directed movement of phosphate into, out of or within a cell, or between cells, by means of some agent such as a transporter or pore. (Gene Ontology, GO_0006817)
Link: http://amigo.geneontology.org/amigo/term/GO:0006817
Set type: biological process
Association: gene-biological process associations from curated gene annotations
Measurement: association by literature curation

Genes (19):
SLC37A1, SLC34A1, SLC34A3, SLC17A1, XPR1, SLC25A3, VDR, SLC17A7, SLC37A3, SLC17A3, SLC20A2, SLC37A2, SLC17A6, SLC34A2, SLC25A10, SLC17A8, SLC37A4, SLC20A1, SLC17A4
